# G Protein-Coupled Receptor Activity (GO:0004930)

Organism: Homo sapiens
Source: Enrichr library GO Molecular Function 2026
Set type: genes annotated to a Gene Ontology molecular function
Resource: http://www.geneontology.org/

Genes (272):
ACKR5, ADCYAP1R1, ADGRA1, ADGRA2, ADGRA3, ADGRB1, ADGRB2, ADGRB3, ADGRD1, ADGRD2, ADGRE1, ADGRE2, ADGRE3, ADGRE5, ADGRF1, ADGRF3, ADGRF4, ADGRF5, ADGRG1, ADGRG2, ADGRG3, ADGRG4, ADGRG5, ADGRG6, ADGRG7,
ADGRL1, ADGRL2, ADGRL3, ADGRL4, ADGRV1, ADORA1, ADORA2A, ADORA2B, ADORA3, APLNR, C3AR1, C5AR1, C5AR2, CALCRL, CASR, CCR10, CCR7, CCR8, CELSR2, CELSR3, CMKLR1, CMKLR2, CNR1, CNR2, CRHR1,
CRHR2, CX3CR1, CXCR1, CXCR2, CXCR4, CXCR5, CXCR6, DRD1, DRD2, DRD3, DRD5, ELOVL4, F2R, F2RL1, F2RL2, F2RL3, FFAR1, FFAR2, FFAR3, FFAR4, FPR1, FPR2, FSHR, GABBR1, GABBR2,
GHRHR, GHSR, GIPR, GLP2R, GNAT2, GNRHR, GPBAR1, GPER1, GPR101, GPR119, GPR12, GPR135, GPR141, GPR142, GPR143, GPR146, GPR149, GPR15, GPR150, GPR151, GPR152, GPR156, GPR157, GPR161, GPR17,
GPR171, GPR173, GPR174, GPR176, GPR18, GPR183, GPR19, GPR20, GPR21, GPR22, GPR25, GPR26, GPR27, GPR3, GPR31, GPR32, GPR33, GPR34, GPR35, GPR37, GPR37L1, GPR39, GPR4, GPR42, GPR45,
GPR50, GPR52, GPR55, GPR6, GPR61, GPR62, GPR63, GPR65, GPR68, GPR75, GPR78, GPR83, GPR85, GPR87, GPR88, GPRC5A, GPRC5C, GPRC6A, GRID1, GRM1, GRM2, GRM3, GRM4, GRM5, GRM6,
GRM8, GRPR, HCAR1, HCAR2, HCAR3, HCRTR1, HTR1E, KCTD12, KCTD16, KCTD8, KISS1R, LANCL1, LGR4, LGR5, LGR6, LHCGR, LPAR1, LPAR2, LPAR3, LTB4R, LTB4R2, MAS1, MAS1L, MC1R, MC2R,
MCHR1, MCHR2, MLNR, MRGPRD, MRGPRE, MRGPRF, MRGPRG, MRGPRX1, MRGPRX2, MRGPRX3, MRGPRX4, MTNR1A, MTNR1B, NMUR1, NMUR2, NPBWR1, NPBWR2, NPFFR1, NPFFR2, NPR1, NPR3, NPY, NPY4R, NTSR1, NTSR2,
OPN1LW, OPN1MW, OPN1MW2, OPN1MW3, OPN1SW, OPN3, OPN4, OPN5, OPRD1, OPRK1, OPRL1, OPRM1, OR10J1, OR1D2, OR1D4, OR1D5, OR1G1, OR7C1, OXER1, OXGR1, P2RY1, P2RY10, P2RY12, P2RY13, P2RY14,
P2RY6, P2RY8, PAX8, PDGFRB, PDGFRL, PRLHR, PROKR1, PROKR2, PTAFR, PTGDR2, PTH1R, PTH2R, QRFPR, RGR, RHO, RORB, RRH, RXFP1, RXFP2, RXFP3, S1PR1, S1PR2, S1PR3, S1PR4, S1PR5,
SCTR, SLC39A9, SMO, SSTR3, SUCNR1, TAAR1, TAAR2, TAAR5, TAAR6, TAAR8, TAAR9, TAPT1, TAS1R1, TAS1R2, TAS1R3, TAS2R60, TPRA1, TRHR, TSHR, UTS2R, VIPR1, VIPR2
